cell body rind of adult lamina
Drosophila melanogaster, FlyBase phenotype annotations (phenotypic class, or the anatomical structure affected)

Region of the adult brain cell body rind that overlies the lamina.

Identifier: FBbt:00100206
Synonyms: cortex of lamina; rLA
Parent terms: is a anterior ectoderm derivative; is a cell body rind region; part of cell body rind of adult optic lobe

Genes whose perturbation gives this phenotype (3):
- lz (lozenge): lz<34> PMID:8923295
- sws (swiss cheese): sws<1> PMID:9295388
- N (Notch): N<fa-1> (somatic clone) PMID:1900884; N<fa-3> (cell autonomous, somatic clone) PMID:1900884
